# Peptidase C14, ICE, catalytic subunit p20

Organism: Homo sapiens
Source: Harmonizome dataset InterPro Predicted Protein Domain Annotations
Set type: protein domain
Association: protein-protein domain associations by sequence similarity to domain signatures
Measurement: association by computational motif search

Genes (14):
- CASP1 (caspase 1)
- CASP10 (caspase 10)
- CASP12 (caspase 12 (gene/pseudogene))
- CASP14 (caspase 14)
- CASP2 (caspase 2)
- CASP3 (caspase 3)
- CASP4 (caspase 4)
- CASP5 (caspase 5)
- CASP6 (caspase 6)
- CASP7 (caspase 7)
- CASP8 (caspase 8)
- CASP9 (caspase 9)
- CFLAR (CASP8 and FADD like apoptosis regulator)
- MALT1 (MALT1 paracaspase)

Link: https://www.ebi.ac.uk/interpro/entry/IPR001309
